Organism: Homo sapiens
Source: DisGeNET, all sources
Class: Sign or Symptom

Score below 0.1, mostly text-mined (17):
- ITGAM (integrin subunit alpha M)
- CCL2 (C-C motif chemokine ligand 2)
- ADIPOQ (adiponectin, C1Q and collagen domain containing)
- CD36 (CD36 molecule (CD36 blood group))
- CD68 (CD68 molecule)
- FABP4 (fatty acid binding protein 4)
- FASN (fatty acid synthase)
- GTF3A (general transcription factor IIIA)
- IL1B (interleukin 1 beta)
- IL6 (interleukin 6)
- LPL (lipoprotein lipase)
- MRC1 (mannose receptor C-type 1)
- RBP4 (retinol binding protein 4)
- SIRT1 (sirtuin 1)
- RETN (resistin)
- RETNLB (resistin like beta)
- CD300LF (CD300 molecule like family member f)

Disease: Decreased adipose tissue
UMLS: C4022459
